# HP_MYOCLONIC_STATUS_EPILEPTICUS

Organism: Homo sapiens
Source: MSigDB 2026.2.Hs, Human Phenotype Ontology

Myoclonic status epilepticus. A type of motor status epilepticus with repeating bilateral sudden brief (less than 100 ms) involuntary single or multiple contraction of muscles or muscle groups of variable topography. [https://orcid.org/0000-0002-1735-8178, PMID:26336950]

Members (7):
- ASAH1 (N-acylsphingosine amidohydrolase 1)
- DNM1L (dynamin 1L)
- FBXO28 (F-box protein 28)
- GOSR2 (golgi SNAP receptor complex member 2)
- KCTD7 (potassium channel tetramerization domain containing 7)
- OPA1 (OPA1 mitochondrial dynamin like GTPase)
- SLC1A2 (solute carrier family 1 member 2)

Exact source: HP:0032667
